Gene set: mitotic G2/M transition checkpoint (GO:0044818)
Species: Saccharomyces cerevisiae
Database: YeastEnrichr library GO Biological Process 2018
Set type: genes annotated to a Gene Ontology biological process

Genes (14):
MRE11, CDC7, ORC1, DPB11, DBF4, POL2, RAD24, CDC6, MSH6, SLD2, CDC55, MEC3, CHK1, SIR3
